Organism: Homo sapiens
Source: Enrichr library Rummagene transcription factors
Set type: gene sets mined from supplementary tables of open-access papers
Resource: https://rummagene.com/

Genes (51):
RARG, FLI1, FOS, ETS2, UHRF1, JUN, BCL2, CEBPA, YY1, BRCA1, ELK1, GATA2, ETS1, RUNX1, NRAS, STAT3, DDIT3, NOTCH1, SPIB, PPARG, FOSB, CBFB, SOX5, RARA, MCM7,
ZNF217, SNAI3, RREB1, MAFB, FOXD1, PTTG1, EWSR1, CEBPD, E2F2, LMO2, PTTG3P, SPI1, STAT1, PTTG2, BCL6, EGR1, TCFL5, ID1, MCM2, CEBPB, MXI1, E2F1, NFYA, CEBPG, MYB,
EGR2

Set: PMC2810662-gb-2009-10-11-r121-S6.XLSX-Sheet4 2-EGR2 EGR2
Study: PMC2810662
